Therapeutic Target Database, patented-recorded target

Drugs by highest clinical status
Patented: PMID25991433-Compound-N3 (inhibitor); PMID25991433-Compound-L2 (inhibitor); PMID25991433-Compound-L3 (inhibitor); PMID25991433-Compound-L1 (inhibitor)

Synonyms: pepJIP
Target: JNK-interacting protein peptide (pepJIP)
